Organism: Homo sapiens
Source: ChEA3 tissue library, ovary
Content: genes co-expressed with the factor in samples of this tissue

Co-expressed genes (300):
ZNF627, ZNF426, ZNF558, ZNF440, ZNF844, ZNF681, ZNF559, ZNF709, ZNF136, ZNF124, ZNF564, ZNF700, ZNF266, ZNF254, ZNF763, UBL5, TIA1, ZNF443, ZNF562, ZNF678, ZNF506, ZNF441, ZNF791, ZNF570, HBP1,
ZBTB44, ZNF823, KANSL1L, ZNF626, SPAST, ZNF518B, ZNF43, ZNF322, ZNF33B, NSL1, ZNF433, EPC1, ZNF846, SLC30A6, ZNF595, THAP5, TRIM13, MED28, ZNF730, ZNF680, ZNF121, NAB1, ZNF429, RO60, PCMTD2,
EXOC4, MRPL42, KLHL24, ZNF649, SMIM7, TMEM106B, ZNF625, CTD-2245F17.3, RP11-255H23.2, YIPF4, ZNF33A, B3GNT2, PPP4R3B, MAGT1, ZNF737, ALG10B, ZNF98, CTNNB1, MFN1, LIN7C, SUMF1, SH3YL1, TSPAN6, DCUN1D1, ZNF451,
SACK1A, ZNF252P, CTD-2192J16.20, ARPC5, TMEM128, SUGT1, IFT70B, FBXL5, NRSN1, ARID4B, ZNF708, ZNF268, ZNF572, ZNF490, UBXN2B, NDUFB1, ZNF208, ZNF99, TOR1AIP2, ALG11, EPM2AIP1, ZNF93, SINHCAF, ZNF772, FNDC3A,
NDUFS1, BTF3L4, PCMTD1, MTND1P20, DPY19L4, ZBTB41, PPM1A, USP6NL, ATF7IP, TMEM67, ZNF3, ZNF585B, ZNF91, PPEF2, ZNF557, ZNF439, RSBN1, DNAJC10, ZNF610, DDX6, SLC30A7, GLRX5, CAND1, ZNF430, C5orf24,
CTD-2557P19.4, CALCRL, MIER1, MAT2B, RBMXL1, XIRP1, ZNF257, DTWD2, FZD3, AC093826.1, FEM1B, RPS7, DSG2, PEX1, PTBP2, TBL1XR1, EIF2AK2, TTC5, BMPR1A, PCNP, ZNF140, LSM8, RBBP4, MTND5P18, ZNF525,
RAB3D, ATL2, ZNF559-ZNF177, SLC35A5, AFTPH, AC009541.1, SLC44A1, PEX13, TM9SF2, PPP4R2, SYPL1, MYOZ3, RP11-478C6.5, PLCG2, LRRC75A, CREB1, ZNF493, PPIP5K2, ZNF197, SPATA31E2P, ETNK1, MAN1A2, MAP9, AC005086.3, GOLM2,
AGGF1P10, CLPX, KATNBL1, POC1B, ARL14EP, ZNF100, PIGC, ZNF808, TMEM183A, ZMYM2, SCAI, TSC22D1, MOB1A, UBE3A, ZNF770, HIPK3, CYP4F9P, CMTM6, ARHGEF3, CFAP68, TRIQK, MAGED2, NPAT, BLOC1S5, MTND5P17,
CTD-2192J16.17, RIMBP3C, THUMPD1, HNRNPLL, SKIL, ZNF354B, UBA3, RIMBP3, ZNF160, ZNF845, RBM11, PRUNE2, ZNF148, GTF2IP9, SPRYD4, NEGR1, ZNF518A, SUCO, ZNF527, FOXN2, CPNE3, CEBPZOS, ABRA, TM2D1, AC009977.1,
ZNF107, PUS7L, ZNF333, ARL5A, ZNF546, WDR48, ARHGAP12, FAM124A, OSBPL10, ZNF44, C5orf22, RP5-1047A19.6, ZNF253, ZNF800, THNSL1, GTF2IRD2B, NR1D2, ZC3H8, ADNP, ZNF471, CXCR4, EIF4A2, ZSCAN30, ENPP4, RPL18A,
SYT11, COP1, SHOC2, SIKE1, SLC30A9, CXADR, FAM204A, FRS2, TRNT1, ZNF644, SPRED1, POT1, SP3, ZYG11B, CAPZA2, PTCD3, FASTKD2, FPGT, GTPBP10, RNF19A, DBT, AC016712.1, LYPD1, STK38L, THADA,
TMEM33, XPO1, PIAS2, CDC42SE2, PPP1CB, OR7E16P, NUP133, ICA1L, MBOAT1, ZNF701, AP1M2, BEND7, MIA3, TMEM50B, AGO3, ADD3, MYOM2, CLN5, ZNF304, CD46, SMAD2, STEAP2, ABRAXAS1, RHBDD1, ZMYM4

Transcription factor: ZNF561 (zinc finger protein 561)
